Organism: Gallus gallus
Source: Gene Ontology annotations
Aspect: cellular component
Evidence codes: IBA biological aspect of ancestor; IEA electronic annotation

Genes annotated directly (4):
- CCT5 (chaperonin containing TCP1 subunit 5): part of, IEA
- CCT3 (chaperonin containing TCP1 subunit 3): part of, IEA
- CCT6A (chaperonin containing TCP1 subunit 6A): part of, IBA
- CCT2 (chaperonin containing TCP1 subunit 2): part of, IEA; IBA

Genes annotated directly: part of, IBA; IEA (4):
CCT4 CCT7 CCT8 SUMF2

GO term: chaperonin-containing T-complex
A multisubunit ring-shaped complex that mediates protein folding in the cytosol without a cofactor.
Identifier: GO:0005832
Synonyms: CCT particle; TriC
Parent terms: is a protein folding chaperone complex; part of cytosol
